Organism: Mus musculus
Source: Alliance of Genome Resources curated wild-type expression (part 4 of 17)
Aspect: anatomical structure
Further genes annotated only to more specific terms: 3832

Genes expressed here, continued:
- Vps26c (VPS26 endosomal protein sorting factor C): (TS27, RT-PCR) PMID:12466855; (TS28, RT-PCR) PMID:12466854; 3 more
- Hmbox1 (homeobox containing 1): (TS28, RNA in situ) PMID:24952961; (TS24, RNA in situ) PMID:24952961; 3 more
- Rdh5: (TS28, northern) PMID:9539749
- Gpank1: (TS27, RT-PCR) PMID:16033648; (TS21, RT-PCR) PMID:16033648
- Mir124a-3: (TS28, RT-PCR) PMID:21957233; (TS22, northern) PMID:15845075; 9 more
- Ube2o (ubiquitin-conjugating enzyme E2O): (TS28, knock-in reporter) PMID:24194600
- Gpr75: (TS28, RT-PCR) PMID:17001303
- Fgf10: (TS24, RNA in situ) PMID:24952961; (TS28, northern) PMID:9332392; 6 more
- Ddb1: (TS26, western) PMID:32299058; (TS23, western) PMID:32299058; 4 more
- Agpat5: (TS23, RNA in situ) PMID:21267068
- Kdm4b: (TS25, RNA in situ) PMID:27023172; (TS23, RNA in situ) PMID:21267068; 3 more
- Exosc8: (TS28, RT-PCR) PMID:37940010; (TS28, knock-in reporter) PMID:24194600
- Irag2: (TS19, RNA in situ) PMID:24952961; (TS21, RNA in situ) PMID:24952961; 1 more
- Hrk: (TS27, northern) PMID:17535852; (TS27, northern) PMID:9555074; 5 more
- Grn: (TS27, western) PMID:20737593; (TS21, immunohistochemistry) PMID:20737593; 1 more
- Rcc2: (TS28, knock-in reporter) PMID:24194600
- Kcnq1ot1: (TS27, RT-PCR) PMID:23028363; (TS24, RT-PCR) PMID:23028363
- Adgrb2: (TS28, knock-in reporter) PMID:24194600; (TS28, knock-in reporter); 4 more
- Supt6: (TS28, northern) PMID:8786132; (TS27, RT-PCR) PMID:16033648; 1 more
- Rbm4b (RNA binding motif protein 4B): (TS21, RT-PCR) PMID:16033648; (TS21, RT-PCR) PMID:29581187; 2 more
- Sema5a: (TS27, northern) PMID:10318831; (TS23, RNA in situ) PMID:8812066; 8 more
- Bach1: (TS28, knock-in reporter) PMID:24194600; (TS26, RNA in situ) PMID:24952961; 6 more
- Git1: (TS28, western) PMID:31388001
- Itsn1: (TS28, RT-PCR) PMID:12466854; (TS24, RNA in situ) PMID:24952961; 7 more
- Prkar1a: (TS24, RNA in situ) PMID:8794865; (TS22, RNA in situ) PMID:2619996; 1 more
- Tlk1: (TS28, knock-in reporter) PMID:24194600
- Fezf2: (TS22, RT-PCR) PMID:20089898; (TS19, RNA in situ) PMID:24952961; 5 more
- Rab15: (TS28, RT-PCR) PMID:37042948
- Relch: (TS23, RNA in situ) PMID:21267068
- Med1: (TS28, northern) PMID:9325263; (TS28, northern) PMID:12093747
- Acsl5: (TS28, knock-in reporter) PMID:24194600
- Rnf208: (TS23, RNA in situ) PMID:21267068
- Skp1: (TS19, RT-PCR) PMID:9021147
- Mcm7: (TS28, RT-PCR)
- Marveld1: (TS26, RT-PCR) PMID:28708243
- Ophn1: (TS17, RNA in situ) PMID:12932438; (TS28, western) PMID:12932438; 2 more
- Trpm2: (TS27, RT-PCR) PMID:12466855; (TS22, northern) PMID:8026071; 3 more
- Kdr: (TS28, RNA in situ) PMID:24952961; (TS19, RNA in situ) PMID:24952961; 13 more
- Eml2: (TS28, knock-in reporter) PMID:24194600
- Vat1l: (TS21, RNA in situ) PMID:24952961; (TS24, RNA in situ) PMID:24952961; 3 more
- Ermp1: (TS28, knock-in reporter) PMID:24194600
- Caly: (TS23, RNA in situ) PMID:21267068
- Psd4: (TS27, RT-PCR) PMID:30674481
- Lhx3: (TS24, RNA in situ) PMID:24952961; (TS21, RNA in situ) PMID:24952961; 3 more
- Elavl1: (TS24, western) PMID:11103939; (TS21, RT-PCR) PMID:16033648; 6 more
- Hdac4 (histone deacetylase 4): (TS28, RT-PCR) PMID:31600191; (TS28, RT-PCR) PMID:28028172; 1 more
- Vash2: (TS28, RT-PCR) PMID:29146868; (TS25, RT-PCR) PMID:29146868
- Vmn2r-ps57: (TS28, RT-PCR) PMID:9344650
- Nr3c2: (TS26, RNA in situ) PMID:24952961; (TS19, RNA in situ) PMID:24952961; 3 more
- Ube2u: (TS28, knock-in reporter) PMID:24194600
- Prkab1: (TS24, northern) PMID:10098881; (TS26, northern) PMID:10098881; 4 more
- Cd38: (TS27, RT-PCR) PMID:12403647; (TS28, RT-PCR) PMID:12403647; 3 more
- Steap3: (TS28, knock-in reporter) PMID:24194600
- Gm26922: (TS27, northern) PMID:19264764
- Smc1a: (TS25, RT-PCR) PMID:22415368; (TS25, RT-PCR) PMID:23920377; 1 more
- Alkbh8: (TS23, RNA in situ) PMID:21267068
- Htr3a: (TS21, RNA in situ) PMID:24952961; (TS28, RNA in situ) PMID:24952961; 3 more
- Mc3r (melanocortin 3 receptor): (TS28, RNA in situ) PMID:24952961
- Fezf1: (TS22, RT-PCR) PMID:20089898
- D630045J12Rik: (TS22, RNA in situ) PMID:15582152; (TS24, RNA in situ) PMID:15582152; 1 more
- Fxyd1: (TS28, northern) PMID:11410367
- Fst: (TS25, northern) PMID:7619733; (TS24, northern) PMID:7619733; 2 more
- Sart1: (TS28, knock-in reporter) PMID:24194600
- Ifitm5: (TS28, RT-PCR) PMID:18505827
- Tpk1: (TS28, northern) PMID:10567383
- Kcnj4: (TS28, RT-PCR)
- Senp5: (TS28, western) PMID:34988397; (TS24, western) PMID:34988397; 6 more
- 2610528J11Rik: (TS28, RT-PCR) PMID:19624305
- Hoxa10: (TS21, RT-PCR) PMID:30992047
- Stk10: (TS23, RNA in situ) PMID:21267068
- Hepacam: (TS22, RNA in situ) PMID:17953485
- Cdc27: (TS28, western) PMID:34942119; (TS23, western) PMID:34942119; 1 more
- Gbx2: (TS21, RT-PCR) PMID:30581079; (TS19, RNA in situ) PMID:24952961; 8 more
- P2rx7: (TS28, knock-in reporter) PMID:24194600; (TS28, RNA in situ) PMID:24952961
- Sox8: (TS24, RNA in situ) PMID:24952961; (TS28, northern) PMID:10684944; 7 more
- Qtman: (TS23, RNA in situ) PMID:21267068
- Crhr1: (TS26, RNA in situ) PMID:24952961; (TS28, RNA in situ) PMID:24952961; 5 more
- Hsp90b1: (TS28, western) PMID:27796797; (TS23, RNA in situ) PMID:24694561; 6 more
- Pdzd2: (TS24, RNA in situ) PMID:24952961; (TS28, RNA in situ) PMID:24952961; 3 more
- Sim2: (TS17, RNA in situ) PMID:12466854; (TS26, RNA in situ) PMID:24952961; 10 more
- Mis18a: (TS27, RT-PCR) PMID:12466855; (TS23, RT-PCR) PMID:12466855; 2 more
- Dlg1: (TS25, northern) PMID:11238884; (TS26, RNA in situ) PMID:18618587; 3 more
- Tox: (TS19, RNA in situ) PMID:24952961; (TS21, RNA in situ) PMID:24952961; 3 more
- Chd1: (TS28, RT-PCR) PMID:24982181
- Itga4: (TS24, RNA in situ) PMID:24952961; (TS28, RNA in situ) PMID:24952961; 4 more
- Pafah1b1: (TS28, RNA in situ) PMID:24952961; (TS19, RNA in situ) PMID:24952961; 24 more
- Raver1: (TS28, western) PMID:18061163; (TS28, northern) PMID:16051233; 1 more
- Hemk2: (TS23, RT-PCR) PMID:12466855; (TS28, RT-PCR) PMID:12466854; 2 more
- Slc33a1: (TS24, RNA in situ) PMID:15582152; (TS28, northern) PMID:10570973; 1 more
- Trbv14: (TS28, RT-PCR)
- Spint2: (TS28, RT-PCR) PMID:20152175; (TS26, RNA in situ) PMID:24952961; 4 more
- Nr2e1: (TS28, RNA in situ) PMID:24952961; (TS26, RT-PCR) PMID:17953618; 9 more
- Ighmbp2 (immunoglobulin mu DNA binding protein 2): (TS23, western) PMID:15269181
- Rbm25: (TS27, RT-PCR) PMID:16033648
- Cpne2: (TS26, RNA in situ) PMID:24952961; (TS21, RNA in situ) PMID:24952961; 3 more
- Pip4k2a: (TS28, northern) PMID:15018809; (TS28, RNA in situ) PMID:15018809
- Sirt2: (TS28, immunohistochemistry) PMID:21791548
- 1700024G13Rik: (TS28, RT-PCR) PMID:27914912
- Lrrk2: (TS21, RT-PCR) PMID:18045479; (TS28, RNA in situ) PMID:24952961; 10 more
- Oprk1: (TS28, western) PMID:24855103; (TS28, RT-PCR); 3 more
- Tff3: (TS17, RNA in situ) PMID:12466854
- Lyplal1: (TS28, knock-in reporter) PMID:24194600
- Tgfb2: (TS26, RNA in situ) PMID:24952961; (TS22, northern) PMID:8148154; 13 more
- Mrpl21: (TS25, RNA in situ) PMID:14651920; (TS27, RNA in situ) PMID:14651920; 2 more
- Pard3: (TS24, RNA in situ) PMID:24952961; (TS26, RNA in situ) PMID:24952961; 5 more
- Pcdha12: (TS21, RT-PCR) PMID:24698270
- Rimklb: (TS23, RNA in situ) PMID:21267068; (TS28, knock-in reporter) PMID:24194600
- Dlx5: (TS23, RNA in situ) PMID:7907794; (TS28, RNA in situ) PMID:24952961; 10 more
- Erc1: (TS28, knock-in reporter) PMID:24194600
- Atp5pf: (TS28, RT-PCR) PMID:12466854; (TS17, RNA in situ) PMID:12466854
- Sp4: (TS28, western) PMID:11532028; (TS26, northern) PMID:11532028; 3 more
- Mir129-2: (TS26, RT-PCR) PMID:23390134; (TS27, RT-PCR) PMID:23390134; 2 more
- Tusc3: (TS23, RNA in situ) PMID:21267068
- Pyroxd1: (TS23, knock-in reporter) PMID:41772734; (TS28, western) PMID:41772734
- Rnf133: (TS28, knock-in reporter) PMID:24194600
- Cts8: (TS28, northern) PMID:10885754
- Nectin4: (TS28, RNA in situ) PMID:24952961; (TS28, northern) PMID:11544254
- Ctdsp1: (TS28, knock-in reporter) PMID:24194600
- Hacd1: (TS28, RT-PCR) PMID:26160855
- Rxfp3: (TS28, RNA in situ) PMID:24952961; (TS28, northern) PMID:15351514; 3 more
- Igsf9: (TS27, RT-PCR) PMID:18268009; (TS25, western) PMID:18268009; 8 more
- Ccdc28b: (TS23, RNA in situ) PMID:21267068
- Rbm8a: (TS27, RT-PCR) PMID:16033648; (TS21, RT-PCR) PMID:16033648
- Matn4: (TS27, western) PMID:11279097; (TS21, RT-PCR) PMID:34248495; 2 more
- Wnt3: (TS28, RNA in situ) PMID:24952961; (TS20, RNA in situ) PMID:7687285; 6 more
- Cul4a: (TS28, western) PMID:28178526; (TS28, knock-in reporter) PMID:24194600
- Il11ra1: (TS28, northern) PMID:8662802; (TS28, RT-PCR) PMID:8973540; 1 more
- Plk3: (TS28, RT-PCR) PMID:21574244
- Lamtor4: (TS26, western) PMID:32553155
- Mir127 (microRNA 127): (TS27, RT-PCR) PMID:19264764; (TS20, RT-PCR) PMID:39382697
- Eif1ad: (TS28, knock-in reporter) PMID:24194600
- Galnt9: (TS23, RNA in situ) PMID:21267068
- Zfp326: (TS19, RNA in situ) PMID:10798446
- D11Pas59: (TS28, RT-PCR) PMID:12383505
- Rcor3: (TS21, western) PMID:24652990
- Pdgfra: (TS24, RNA in situ) PMID:24952961; (TS26, RNA in situ) PMID:24952961; 12 more
- Psmd7 (proteasome (prosome, macropain) 26S subunit, non-ATPase, 7): (TS28, northern) PMID:2824282
- Sgo1: (TS28, western) PMID:28748208
- Mrpl36: (TS28, RT-PCR) PMID:32987154
- Rbm12b1 (RNA binding motif protein 12 B1): (TS21, RT-PCR) PMID:16033648; (TS27, RT-PCR) PMID:16033648
- Lrp4: (TS26, western) PMID:19936252; (TS28, northern) PMID:16434236; 3 more
- Nr1i2: (TS19, RNA in situ) PMID:24952961; (TS21, RNA in situ) PMID:24952961; 3 more
- Fancc: (TS24, RNA in situ) PMID:8789444; (TS18, RNA in situ) PMID:8789444
- Sf3b6: (TS27, RT-PCR) PMID:16033648; (TS21, RT-PCR) PMID:16033648
- Kat2b (K(lysine) acetyltransferase 2B): (TS28, RT-PCR) PMID:31600191; (TS28, northern) PMID:9742083
- Slc45a3 (solute carrier family 45, member 3): (TS28, knock-in reporter) PMID:24194600
- Msx3: (TS28, RNA in situ) PMID:24952961; (TS24, RNA in situ) PMID:24952961; 3 more
- Zfp819: (TS26, RT-PCR) PMID:31291246
- Nop58 (NOP58 ribonucleoprotein): (TS28, RT-PCR) PMID:17540781
- Sorcs1 (sortilin-related VPS10 domain containing receptor 1): (TS20, RNA in situ) PMID:24715575; (TS19, RNA in situ) PMID:11201086; 1 more
- Dbx2: (TS26, RNA in situ) PMID:24952961; (TS21, RNA in situ) PMID:24952961; 2 more
- Tm9sf2: (TS28, immunohistochemistry) PMID:38719197; (TS28, northern) PMID:12433684
- Dgkq: (TS22, RT-PCR) PMID:24079595; (TS25, immunohistochemistry) PMID:24079595; 2 more
- Ccser2: (TS27, RT-PCR) PMID:36795749; (TS26, western) PMID:36795749; 5 more
- Zfyve21: (TS28, knock-in reporter) PMID:24194600
- Plekhj1: (TS28, RT-PCR) PMID:11602354
- Rnpep: (TS27, RT-PCR) PMID:16033648; (TS21, RT-PCR) PMID:16033648
- Emx2: (TS17, RT-PCR) PMID:20667915; (TS28, RNA in situ) PMID:24952961; 8 more
- Man1c1 (mannosidase, alpha, class 1C, member 1): (TS28, northern) PMID:17121831
- Riiad1: (TS28, knock-in reporter) PMID:24194600
- Ca11 (carbonic anhydrase 11): (TS28, RT-PCR) PMID:23233153; (TS28, northern) PMID:12531530; 1 more
- Myo5a: (TS23, RNA in situ) PMID:21267068
- Gpr158: (TS28, knock-in reporter) PMID:24194600
- Cep126: (TS28, knock-in reporter) PMID:24194600
- AY074887: (TS28, western) PMID:16963447; (TS28, RT-PCR) PMID:16963447
- Fgd3: (TS28, northern) PMID:10721717
- Pou4f3: (TS24, RNA in situ) PMID:24952961; (TS26, RNA in situ) PMID:24952961; 3 more
- Pcdhb3: (TS27, RT-PCR) PMID:18279309; (TS28, RT-PCR) PMID:18279309; 6 more
- H2-T11-ps: (TS22, RT-PCR) PMID:18416856
- Dmwd: (TS28, northern) PMID:7633444
- Cldn12: (TS26, RT-PCR) PMID:34248495; (TS28, knock-in reporter) PMID:24194600
- Prpf4: (TS23, RT-PCR) PMID:21283520; (TS28, RT-PCR) PMID:21283520; 1 more
- Vegfb: (TS21, RNA in situ) PMID:24952961; (TS28, RT-PCR); 6 more
- Ca15: (TS28, RT-PCR) PMID:23233153
- Raet1c: (TS18, RNA in situ) PMID:8982867
- Slc7a2: (TS28, RT-PCR) PMID:9334265; (TS28, knock-in reporter) PMID:24194600
- Prkcz: (TS28, western) PMID:8948582; (TS28, western) PMID:10882525; 8 more
- Eva1c: (TS28, western) PMID:24040182; (TS22, RNA in situ) PMID:17953485; 2 more
- B3gnt5: (TS28, northern) PMID:11384981
- Ctif: (TS23, RNA in situ) PMID:21267068
- F8: (TS28, immunohistochemistry) PMID:19926856; (TS28, RT-PCR)
- Diaph2: (TS28, RT-PCR) PMID:26272686; (TS27, RT-PCR) PMID:26272686; 1 more
- Cyp2f2: (TS28, RT-PCR) PMID:12745259
- Cox7c: (TS28, knock-in reporter) PMID:24194600; (TS28, northern) PMID:9615220
- Fto: (TS28, RT-PCR) PMID:10501967; (TS26, western) PMID:35874829; 3 more
- Pip4k2c: (TS28, northern) PMID:15018809; (TS28, knock-in reporter) PMID:24194600
- Gclc: (TS22, immunohistochemistry) PMID:11933164; (TS24, immunohistochemistry) PMID:11933164; 4 more
- Htr2c: (TS24, RNA in situ) PMID:24952961; (TS28, RNA in situ) PMID:24952961; 5 more
- Rab35 (RAB35, member RAS oncogene family): (TS28, knock-in reporter) PMID:24194600
- Pdgfa: (TS28, RT-PCR); (TS28, northern) PMID:11744381; 8 more
- Faiml: (TS28, RT-PCR) PMID:34326397
- Htr2b: (TS28, RT-PCR) PMID:1426253; (TS28, RT-PCR) PMID:10627607; 1 more
- Ube2a: (TS28, knock-in reporter) PMID:24194600
- Mbnl3 (muscleblind like splicing factor 3): (TS28, northern) PMID:12915312
- Efs: (TS28, northern) PMID:8570184; (TS28, RT-PCR)
- Mocs2: (TS28, western) PMID:27138983; (TS28, RT-PCR) PMID:27138983
- Gramd4: (TS23, RNA in situ) PMID:21267068
- Chst4: (TS28, northern) PMID:10435581
- Rai1: (TS28, northern) PMID:7476016; (TS28, western) PMID:7476016; 10 more
- Sema6c: (TS19, RNA in situ) PMID:24952961; (TS28, RT-PCR); 7 more
- Cyp4f16: (TS28, knock-in reporter) PMID:24194600
- Ar: (TS28, RNA in situ) PMID:24952961; (TS26, RNA in situ) PMID:24952961
- Asxl1: (TS28, northern) PMID:16412590
- Dlec1 (deleted in lung and esophageal cancer 1): (TS28, knock-in reporter) PMID:24194600
- Taf11: (TS22, RNA in situ) PMID:21122108
- Asb2: (TS28, RT-PCR) PMID:34845242
- Cxcl12: (TS28, western) PMID:15756692; (TS25, RT-PCR) PMID:19462459; 14 more
- Lmo7: (TS28, northern) PMID:11829485
- Aggf1: (TS21, RT-PCR) PMID:16033648; (TS27, RT-PCR) PMID:16033648
- Ddi2: (TS27, RT-PCR) PMID:29788202; (TS21, RT-PCR) PMID:29788202; 5 more
- Sirt6: (TS28, northern) PMID:15795229; (TS28, western) PMID:15795229
- Apoa1: (TS28, RT-PCR) PMID:15265030
- Cacnb1: (TS23, RNA in situ) PMID:21267068; (TS28, western) PMID:19723630
- Nap1l4 (nucleosome assembly protein 1-like 4): (TS23, RT-PCR) PMID:9618174
- Gnaq: (TS28, western) PMID:9687499
- Insl5: (TS28, RT-PCR)
- Lgi1 (leucine-rich repeat LGI family, member 1): (TS23, western) PMID:18563303; (TS23, RNA in situ) PMID:21267068; 18 more
- Mrps28: (TS28, RT-PCR) PMID:32987154
- Evl: (TS24, RNA in situ) PMID:24952961; (TS19, RNA in situ) PMID:24952961; 8 more
- Mgp (matrix Gla protein): (TS28, RNase protection) PMID:7754814; (TS26, RT-PCR) PMID:34248495; 1 more
- Diaph3: (TS28, RT-PCR) PMID:26272686; (TS27, RT-PCR) PMID:26272686; 1 more
- Pnmt (phenylethanolamine-N-methyltransferase): (TS28, knock-in reporter) PMID:24194600
- Mir449c: (TS28, RT-PCR) PMID:24982181
- Mmrn2: (TS28, RT-PCR) PMID:14996434
- Sdc1: (TS22, immunohistochemistry) PMID:7867507
- Ostm1 (osteopetrosis associated transmembrane protein 1): (TS28, RNA in situ) PMID:12627228; (TS28, northern) PMID:12627228
- Sez6l: (TS23, RNA in situ) PMID:21267068; (TS28, knock-in reporter) PMID:24194600
- Kctd9 (potassium channel tetramerisation domain containing 9): (TS21, RNA in situ) PMID:24952961; (TS19, RNA in situ) PMID:24952961; 3 more
- Nudt21: (TS28, western) PMID:39037895; (TS21, RT-PCR) PMID:16033648
- Mtr: (TS27, RT-PCR) PMID:34702858; (TS28, RT-PCR) PMID:34702858; 4 more
- Pak3: (TS26, western) PMID:20067919
- Gdf6: (TS23, RNA in situ) PMID:21267068; (TS24, RNA in situ) PMID:24952961; 4 more
- Afap1l2: (TS28, knock-in reporter) PMID:24194600
- Tbr1: (TS19, RNA in situ) PMID:24952961; (TS19, RNA in situ) PMID:10407135; 12 more
- Cflar: (TS28, RNA in situ) PMID:24952961; (TS21, RNA in situ) PMID:24952961; 3 more
- Taf4: (TS25, northern) PMID:11570813; (TS21, RNA in situ) PMID:11570813; 4 more
- Fgf12: (TS22, RNA in situ) PMID:9232594; (TS27, RNA in situ) PMID:8790420; 6 more
- Igfbp5: (TS21, RNA in situ) PMID:24952961; (TS19, RNA in situ) PMID:24952961; 6 more
- Akap5: (TS28, western) PMID:21224388
- Lxn: (TS28, RNA in situ) PMID:24952961; (TS19, RNA in situ) PMID:24952961; 3 more
- Zfp276: (TS28, RT-PCR) PMID:10936049; (TS28, northern) PMID:10936049
- Bola1: (TS28, knock-in reporter) PMID:24194600
- Syt13: (TS28, RT-PCR) PMID:11171101
- Anxa7: (TS28, western) PMID:15819996
- Tnfrsf12a: (TS28, northern) PMID:10551889
- Rgl3: (TS28, northern) PMID:10869344
- Psmg1: (TS28, RT-PCR) PMID:12466854; (TS17, RNA in situ) PMID:12466854; 2 more
- Trim2: (TS23, RNA in situ) PMID:21267068
- Mrpl38: (TS28, RT-PCR) PMID:32987154
- Schip1 (schwannomin interacting protein 1): (TS23, RNA in situ) PMID:21267068
- Hmox2: (TS26, western) PMID:37480265
- Slc4a3: (TS28, RT-PCR) PMID:26110920
- Ripk4: (TS17, RNA in situ) PMID:12466854; (TS28, RT-PCR) PMID:12466854
- Ush1g: (TS28, RT-PCR) PMID:15461667; (TS28, RT-PCR) PMID:12588793
- Cntnap5a: (TS28, RT-PCR) PMID:18949514
- Axl: (TS28, northern) PMID:7784083; (TS28, knock-in reporter); 5 more
- Cyb5d2: (TS28, RT-PCR) PMID:19968755; (TS28, knock-in reporter) PMID:24194600; 4 more
- Apod: (TS26, RNA in situ) PMID:24952961; (TS21, RNA in situ) PMID:24952961; 7 more
- Kctd11: (TS24, RNA in situ) PMID:12186855
- Ctbp2: (TS28, RNA in situ) PMID:24952961; (TS21, RNA in situ) PMID:24952961; 4 more
- Atat1: (TS28, RT-PCR) PMID:23275437; (TS28, RT-PCR) PMID:31600191; 2 more
- Stambp: (TS28, knock-in reporter) PMID:24194600
- Selenop: (TS26, RT-PCR) PMID:21858002; (TS19, RNA in situ) PMID:24952961; 5 more
- Vdr: (TS26, RT-PCR) PMID:31291246; (TS28, RNA in situ) PMID:24952961
- Rhobtb3: (TS28, northern) PMID:12426103
- Ckmt1: (TS28, RT-PCR) PMID:24587121; (TS28, western) PMID:24587121
- Cebpa: (TS21, RNA in situ) PMID:24952961; (TS28, RNA in situ) PMID:24952961; 2 more
- Pcyt1a: (TS28, northern) PMID:12842190; (TS27, RT-PCR) PMID:34702858; 8 more
- Ttk: (TS23, RT-PCR) PMID:22645261; (TS27, RT-PCR) PMID:22645261; 1 more
- Acat3 (acetyl-Coenzyme A acetyltransferase 3): (TS23, RNA in situ) PMID:21267068
- Kank3: (TS18, RT-PCR) PMID:25681390; (TS28, RT-PCR) PMID:15112104
- Gabra3: (TS21, RNA in situ) PMID:24952961; (TS24, RNA in situ) PMID:24952961; 5 more
- Sdsl: (TS28, RT-PCR) PMID:15757516
- Prss8: (TS28, RT-PCR) PMID:20152175
- Ttc3: (TS28, northern) PMID:9603993; (TS22, RNA in situ) PMID:10473140; 3 more
- Ercc6l: (TS23, northern) PMID:15917148; (TS17, RT-PCR) PMID:15917148
- Sycp3: (TS22, RT-PCR) PMID:16850184; (TS28, knock-in reporter) PMID:24194600
- Ppp2r5a: (TS28, northern) PMID:15095873
- E2f2: (TS17, RNA in situ) PMID:9376316; (TS25, RNA in situ) PMID:9376316; 4 more
- Zbed6: (TS23, RNA in situ) PMID:21267068
- Fabp5: (TS24, RNA in situ) PMID:15582152; (TS22, RNA in situ) PMID:15582152
- Zfp365: (TS26, RT-PCR) PMID:25681390; (TS18, RT-PCR) PMID:25681390; 3 more
- Emid1: (TS17, RNA in situ) PMID:10322635
- Bdnf: (TS21, RNA in situ) PMID:24952961; (TS23, RNA in situ) PMID:9728912; 5 more
- Afmid: (TS28, knock-in reporter) PMID:24194600
- Srebf1: (TS28, RT-PCR) PMID:19633360
- Sufu: (TS21, RNA in situ) PMID:11557033; (TS20, RNA in situ) PMID:11557033; 7 more
- Eya2: (TS23, northern) PMID:11700312; (TS17, RNA in situ) PMID:9006082
- Pik3r1: (TS24, RNA in situ) PMID:24952961; (TS25, northern) PMID:7542745; 6 more
- Gm16010 (predicted gene 16010): (TS28, RT-PCR) PMID:29716997
- Fastk: (TS28, knock-in reporter) PMID:24194600
- Prkg1: (TS28, knock-in reporter) PMID:24194600; (TS28, western) PMID:8953039
- Ets2 (Ets proto-oncogene 2, transcription factor): (TS19, RNA in situ) PMID:24952961; (TS17, RT-PCR) PMID:39085358; 8 more
- Trit1 (tRNA isopentenyltransferase 1): (TS28, knock-in reporter) PMID:24194600
- Hmgn2: (TS19, RNA in situ) PMID:24952961; (TS21, RNA in situ) PMID:24952961; 5 more
- Aldh7a1: (TS28, RT-PCR) PMID:34702858; (TS18, RT-PCR) PMID:34702858; 4 more
- Olig2: (TS28, RNA in situ) PMID:24952961; (TS23, RT-PCR) PMID:12466855; 11 more
- Spef1: (TS28, knock-in reporter) PMID:24194600
- Slc6a20b: (TS28, western) PMID:35321029; (TS26, western) PMID:35321029; 1 more
- Chrna5: (TS28, RNA in situ) PMID:24952961; (TS28, RT-PCR) PMID:12225896; 4 more
- Mtss2: (TS22, immunohistochemistry) PMID:18413296; (TS28, western) PMID:18413296; 3 more
- Cask: (TS27, western) PMID:15063093; (TS27, western) PMID:10846156; 7 more
- Morf4l2 (mortality factor 4 like 2): (TS28, northern) PMID:15923606; (TS24, northern) PMID:15923606; 1 more
- Zfp346: (TS28, knock-in reporter) PMID:24194600
- Zfp462 (zinc finger protein 462): (TS28, RT-PCR) PMID:17353115; (TS22, northern) PMID:17207666; 2 more
- Ltk: (TS28, RT-PCR) PMID:37291945; (TS27, RT-PCR) PMID:37291945; 3 more
- Uchl3: (TS28, northern) PMID:11829485; (TS28, northern) PMID:10713173
- Ngb: (TS27, western) PMID:27542528; (TS28, western) PMID:27542528; 6 more
- Cap1 (cyclase associated actin cytoskeleton regulatory protein 1): (TS27, western) PMID:33845164; (TS27, western) PMID:34204261
- Ddit3: (TS24, RNA in situ) PMID:24952961; (TS28, RT-PCR) PMID:19633360; 6 more
- Gpsm1: (TS23, RNA in situ) PMID:21267068
- Dmp1: (TS28, RT-PCR) PMID:31202927
- Rps4x: (TS19, RNA in situ) PMID:24952961; (TS21, RNA in situ) PMID:24952961; 4 more
- Gpr83: (TS26, RNA in situ) PMID:24952961; (TS28, RT-PCR); 1 more
- Sod1: (TS23, northern) PMID:8165054; (TS21, northern) PMID:8165054; 21 more
- Ikzf1: (TS24, RNA in situ) PMID:24952961; (TS21, RNA in situ) PMID:24952961; 5 more
- Npff: (TS28, RNA in situ) PMID:24952961; (TS28, RT-PCR) PMID:16515822; 5 more
- Tox2: (TS24, RNA in situ) PMID:24952961; (TS21, RNA in situ) PMID:24952961; 4 more
- Rybp: (TS28, northern) PMID:26110923
- Hspd1: (TS19, RNA in situ) PMID:24952961; (TS21, RNA in situ) PMID:24952961; 4 more
- Plcd3: (TS28, western) PMID:21187285
- Itga7: (TS28, RT-PCR)
- Trp73: (TS24, RNA in situ) PMID:24952961; (TS19, RNA in situ) PMID:24952961; 5 more
- Wdr5: (TS28, northern) PMID:11551928
- Tesmin: (TS22, RT-PCR) PMID:14648882; (TS28, RT-PCR) PMID:14648882
- Cilk1: (TS24, RNA in situ) PMID:15582152; (TS28, knock-in reporter) PMID:24194600; 1 more
- Dip2a (disco interacting protein 2 homolog A): (TS28, western) PMID:31600191; (TS17, RNA in situ) PMID:12466854; 4 more
- C1ql2: (TS26, RNA in situ) PMID:24952961; (TS28, RT-PCR) PMID:20525073; 9 more
- Hnrnpc: (TS21, RT-PCR) PMID:16033648; (TS27, RT-PCR) PMID:16033648
- Rab36: (TS28, knock-in reporter) PMID:24194600
- Jag1 (jagged 1): (TS24, RNA in situ) PMID:24952961; (TS19, RNA in situ) PMID:24952961; 5 more
- A430046D13Rik: (TS22, RNA in situ) PMID:15582152; (TS24, RNA in situ) PMID:15582152
- Adam33 (a disintegrin and metallopeptidase domain 33): (TS28, northern) PMID:11897009; (TS28, RT-PCR) PMID:11897009
- Hlx: (TS21, RNA in situ) PMID:24952961; (TS19, RNA in situ) PMID:8901056; 6 more
- Rgs3: (TS28, northern) PMID:12036301; (TS28, RT-PCR) PMID:12036301
- Rab31: (TS24, western) PMID:19725050; (TS28, western) PMID:19725050; 8 more
- Hoxa4: (TS21, RNA in situ) PMID:24952961; (TS24, RNA in situ) PMID:24952961; 3 more
- Gtf2i: (TS28, northern) PMID:9521869; (TS28, RT-PCR) PMID:19111598
- Stam2: (TS26, RT-PCR) PMID:26391954
- Ifna7: (TS26, RT-PCR) PMID:7925651
- C030029H13Rik: (TS28, RT-PCR) PMID:16901643
- Nalcn: (TS26, RT-PCR) PMID:17448995
- Krt79: (TS28, RNA in situ) PMID:34518561; (TS22, RNA in situ) PMID:34518561
- Adcy9 (adenylate cyclase 9): (TS28, RNA in situ) PMID:24952961; (TS26, RNA in situ) PMID:24952961; 1 more
- Dst: (TS28, RNA in situ) PMID:24952961; (TS28, knock-in reporter) PMID:24194600; 9 more
- Zfp36l2: (TS28, northern) PMID:19633199
- Abcb10: (TS28, northern) PMID:10835348
- Ndfip2: (TS23, RNA in situ) PMID:21267068
- Hilpda: (TS26, RT-PCR) PMID:18483404
- Lbp: (TS28, knock-in reporter) PMID:24194600
- Ckap4: (TS28, knock-in reporter) PMID:24194600
- Cxcr6: (TS28, RT-PCR) PMID:18619850
- Grin3b: (TS28, RNA in situ) PMID:24952961; (TS28, knock-in reporter) PMID:24194600
- 4930563E22Rik: (TS28, knock-in reporter) PMID:24194600
- Flii: (TS28, knock-in reporter) PMID:24194600
- Has2: (TS28, northern) PMID:8798545
- Arnt: (TS23, immunohistochemistry) PMID:8589438; (TS19, RNA in situ) PMID:24952961; 13 more
- Skint5: (TS28, RT-PCR) PMID:18408721
- Tet3 (tet methylcytosine dioxygenase 3): (TS17, RNA in situ) PMID:28504700
- 2010001A14Rik (RIKEN cDNA 2010001A14 gene): (TS28, RT-PCR) PMID:29716997
- Hnf4aos: (TS28, RT-PCR) PMID:29716997
- Mir26b: (TS21, northern) PMID:15845075; (TS25, northern) PMID:15845075; 5 more
- Kif21a: (TS28, northern) PMID:14595441; (TS25, northern) PMID:14595441; 3 more
- Cdk5rap3: (TS28, RT-PCR) PMID:30635284; (TS28, western) PMID:30635284
- Ogdh (oxoglutarate (alpha-ketoglutarate) dehydrogenase (lipoamide)): (TS28, RT-PCR) PMID:16901643
- Zeb1: (TS26, RNA in situ) PMID:24952961; (TS24, RNA in situ) PMID:15582152; 6 more
- Mex3a: (TS24, RNA in situ) PMID:15582152; (TS27, RT-PCR) PMID:16033648; 1 more
- Pon1: (TS28, RT-PCR); (TS28, RT-PCR) PMID:12840045
- Rrp1: (TS17, RNA in situ) PMID:12466854; (TS28, RT-PCR) PMID:12466854
- Vezt: (TS28, northern) PMID:20188128; (TS21, northern) PMID:20188128; 9 more
- Ednrb: (TS28, RNA in situ) PMID:24952961; (TS26, RNA in situ) PMID:24952961; 5 more
- Nop2: (TS19, RNA in situ) PMID:24146773; (TS17, RNA in situ) PMID:24146773
- D11Pas57: (TS28, RT-PCR) PMID:12383505
- Bambi: (TS28, RNA in situ) PMID:24952961; (TS19, RNA in situ) PMID:24952961; 3 more
- Six5: (TS19, RNA in situ) PMID:24952961; (TS28, RNA in situ) PMID:24952961; 4 more
- Camkk2: (TS28, RT-PCR) PMID:19776387
- Sox9: (TS28, RNA in situ) PMID:24952961; (TS22, RT-PCR) PMID:19594829; 12 more
- Adgrl4: (TS26, RT-PCR) PMID:18483404
- Sh3gl1: (TS28, northern) PMID:10816441
- Cript: (TS28, knock-in reporter) PMID:24194600
- Prcc (papillary renal cell carcinoma (translocation-associated)): (TS28, northern) PMID:11435707
- Hsd17b1 (hydroxysteroid (17-beta) dehydrogenase 1): (TS28, northern) PMID:9224647
- Alas2: (TS28, RT-PCR)
- Slc46a3: (TS28, knock-in reporter) PMID:24194600
- Fn1: (TS19, RNA in situ) PMID:24952961; (TS23, immunohistochemistry) PMID:8937746; 8 more
- Creb3l1: (TS19, RNA in situ) PMID:24952961; (TS26, RNA in situ) PMID:10350641; 3 more
- Flywch2: (TS28, knock-in reporter) PMID:24194600
- Rcn1: (TS21, RNA in situ) PMID:24952961; (TS19, RNA in situ) PMID:24952961; 3 more
- Tfap2e (transcription factor AP-2, epsilon): (TS24, RNA in situ) PMID:24952961; (TS19, RNA in situ) PMID:24952961; 4 more
- Arhgdia: (TS28, northern) PMID:16054116; (TS24, RNA in situ) PMID:16054116; 2 more
- Slain2: (TS27, western) PMID:23077057; (TS28, western) PMID:23077057
- Gdf5: (TS21, RNA in situ) PMID:24952961; (TS19, RNA in situ) PMID:24952961; 4 more
- Mrps35: (TS28, RT-PCR) PMID:32987154
- Necab2: (TS26, RNA in situ) PMID:24952961; (TS24, RNA in situ) PMID:24952961; 3 more
- H3f3b: (TS28, RT-PCR) PMID:26159997
- Tm9sf1: (TS28, immunohistochemistry) PMID:38719197
- Pcdh20: (TS19, RNA in situ) PMID:24952961; (TS24, RNA in situ) PMID:24952961; 3 more
- Ccr1l1: (TS28, RT-PCR)
- Mafk (Maf bZIP transcription factor K): (TS26, RNA in situ) PMID:24952961; (TS21, RNA in situ) PMID:24952961; 7 more
- Srsf9: (TS21, RT-PCR) PMID:16033648; (TS27, RT-PCR) PMID:16033648
- Bmp5: (TS24, RNA in situ) PMID:24952961; (TS28, northern) PMID:1460021; 4 more
- P2ry12: (TS21, immunohistochemistry) PMID:35609421; (TS25, immunohistochemistry) PMID:35609421; 4 more
- Htr7: (TS24, RNA in situ) PMID:24952961; (TS28, RT-PCR); 2 more
- Ahnak: (TS28, knock-in reporter) PMID:24194600
- Edn2: (TS28, RT-PCR) PMID:12193078; (TS27, RT-PCR) PMID:12193078; 2 more
- Htra2: (TS28, knock-in reporter) PMID:24194600
- Luc7l (Luc7-like): (TS28, northern) PMID:15474286; (TS28, RT-PCR) PMID:15474286
- Arfgef1: (TS25, western) PMID:28414797; (TS25, western) PMID:31678406; 3 more
- Mir134: (TS27, RT-PCR) PMID:19264764
- Tsnaxip1: (TS28, RT-PCR) PMID:15537664
- Tsbp1: (TS23, RNA in situ) PMID:21267068
- Srsf5: (TS27, RT-PCR) PMID:16033648; (TS21, RT-PCR) PMID:16033648
- Pyy: (TS19, RNA in situ) PMID:24952961; (TS24, RNA in situ) PMID:24952961; 3 more
- Il2rg: (TS24, RNA in situ) PMID:15582152; (TS28, RT-PCR); 1 more
- Ttr: (TS19, RT-PCR) PMID:18655203; (TS21, RT-PCR) PMID:18655203; 8 more
- Cdh12: (TS26, RNA in situ) PMID:24952961; (TS28, northern) PMID:9122206; 8 more
- Cyp51: (TS23, RNA in situ) PMID:21267068; (TS28, RT-PCR) PMID:12745259; 1 more
- Sult1c2: (TS23, RNA in situ) PMID:21267068
- Mtf1 (metal response element binding transcription factor 1): (TS28, knock-in reporter) PMID:24194600
- Igfbp7: (TS19, RNA in situ) PMID:24952961; (TS28, RNA in situ) PMID:24952961; 4 more
- Neu2: (TS28, RT-PCR) PMID:19506080; (TS28, RT-PCR) PMID:17883393; 3 more
- Pcgf2: (TS28, knock-in reporter) PMID:24194600
- Pcdh19: (TS19, RNA in situ) PMID:24952961; (TS20, RNA in situ) PMID:16682261; 4 more
- Usf3: (TS28, knock-in reporter) PMID:24194600
- Zcchc12: (TS27, RT-PCR) PMID:16033648; (TS28, northern) PMID:18160706; 1 more
- Nfyc: (TS28, RNA in situ) PMID:24952961; (TS21, RNA in situ) PMID:24952961; 3 more
- Rai2: (TS22, RNA in situ) PMID:8314004; (TS19, RNA in situ) PMID:8314004
- Kpna3: (TS28, western) PMID:21479251
- Tcea2: (TS28, RT-PCR) PMID:23169579
- Toe1: (TS28, knock-in reporter) PMID:24194600
- Zfp189: (TS28, RNA in situ) PMID:24952961
- Fkbp5: (TS28, RT-PCR)
- Slc72a1: (TS25, northern) PMID:9299464; (TS28, northern) PMID:9299464; 1 more
- Gna12: (TS24, RT-PCR) PMID:27489999; (TS26, RT-PCR) PMID:27489999; 2 more
- Flna: (TS22, western) PMID:26972007; (TS28, western) PMID:26972007; 1 more
- Bcl6: (TS28, RT-PCR); (TS21, RNA in situ) PMID:24952961; 5 more
- Abcd4: (TS26, northern) PMID:10504404; (TS28, northern) PMID:9738957; 2 more
- Cd59b (CD59b antigen): (TS28, immunohistochemistry) PMID:11471050; (TS28, northern) PMID:11471050; 1 more
- Dpy19l4: (TS27, RNase protection) PMID:11297529; (TS21, RNase protection) PMID:11297529; 3 more
- Nupr1: (TS28, northern) PMID:16374777; (TS28, RNA in situ) PMID:16374777; 5 more
- Pdcd10 (programmed cell death 10): (TS28, RNA in situ) PMID:16455310
- Id4: (TS28, RT-PCR) PMID:8139914; (TS21, RNA in situ) PMID:24952961; 10 more

Structure: brain
Identifier: EMAPA:16894
Parent terms: is a organ; part of central nervous system; part of head
Child terms with annotated genes: forebrain (9265); hindbrain (7018); midbrain (5710); brain venous system (4); brain meninges (305); brain ventricle (649); brain floor plate (10); brainstem (2765); brain ventricular layer (3784); brain marginal layer (11); brain mantle layer (42); choroid plexus (2708); brain subventricular zone (1341); midbrain-hindbrain junction (202); brain blood vessel (87); brain ependyma (126); brain gray matter (7433); brain vascular element (180); brain white matter (337); circumventricular organ (13); forebrain-midbrain boundary region (1002); brain roof plate (1935); brain ventricle and choroid plexus (2866); neuromere (282)
